Gene list: fsgs
Species: Homo sapiens
Database: Harmonizome dataset GeneRIF Biological Term Annotations
Set type: biological term
Association: gene-biological term associations from literature-supported statements describing functions of genes
Measurement: association by literature curation

Genes (13):
- PAX2 (paired box 2)
- S100A4 (S100 calcium binding protein A4)
- PLAUR (plasminogen activator, urokinase receptor)
- COL4A4 (collagen type IV alpha 4 chain)
- COL4A3 (collagen type IV alpha 3 chain)
- ARHGAP24 (Rho GTPase activating protein 24)
- MMP14 (matrix metallopeptidase 14)
- LMNA (lamin A/C)
- NPHS2 (NPHS2 stomatin family member, podocin)
- PLCE1 (phospholipase C epsilon 1)
- ANLN (anillin, actin binding protein)
- ACTN4 (actinin alpha 4)
- MYH9 (myosin heavy chain 9)
